nephric duct elongation
Canis lupus familiaris, Gene Ontology annotations

The process in which the nephric duct grows along its axis. A nephric duct is a tube that drains a primitive kidney.

Identifier: GO:0035849
Parent terms: is a developmental growth involved in morphogenesis; part of nephric duct morphogenesis
Aspect: biological process
Evidence codes: IEA electronic annotation

Genes annotated directly (1):
- LHX1 (LIM homeobox 1): involved in, IEA
